Organism: Danio rerio
Source: Gene Ontology annotations
Aspect: cellular component
Evidence codes: IBA biological aspect of ancestor

Genes annotated directly (1):
- mzt1 (mitotic spindle organizing protein 1): is active in, IBA

GO term: interphase microtubule organizing center
A microtubule organizing center found in interphase cells, which organize a longitudinal array of three to five MT bundles from the nuclear envelope during interphase. Each MT bundle is composed of two to seven MTs arranged in an antiparallel configuration, with the dynamic MT plus ends extending toward the cell tips and stable minus ends near the nucleus.
Identifier: GO:0031021
Synonyms: iMTOC; interphase microtubule organising center; interphase MTOC
Parent terms: is a microtubule organizing center
